Organism: Homo sapiens
Source: Enrichr library Rummagene kinases
Set type: gene sets mined from supplementary tables of open-access papers
Resource: https://rummagene.com/

Genes (17):
ATRX, CCND2, CDKN2A, CDKN2B, ERBB3, FGF3, GNA11, IGF1R, MAP2K1, MLH1, NBN, NTRK2, POLE, RAD51B, RNF43, SPOP, U2AF1

Set: PMC9892899-Table 4.docx-3-AKT1 AKT1
Study: PMC9892899
